Organism: Gallus gallus
Source: miRDB v6.0
Method: targets predicted by MirTarget, scored from 50 to 100; a score above 80 is most likely real

Predicted targets, score 80 to 90 (17):
FCN3, BAP1, PRKCA, SOWAHC, CARD11, TNFAIP6, XKR6, RC3H2, GFPT1, MBP, YPEL5, IRX4, UBE2Z, TMCC2, PASD1, CUL5, CRTC1

Predicted targets, score 90 to 100 (7):
LOC770277 LUM PRELID3B PTPRM RBM15B SCARI85 SWSAP1

Transcript models since retired from RefSeq, score 80 or more (20):
- XM_015282324
- XM_015277068
- XM_015299090
- XM_015278478
- XM_420237
- NM_001030913
- XM_015299764
- XM_015278482
- XM_015298319
- XM_015278643
- XM_015296458
- XM_015294163
- XM_003643274
- XM_015299089
- XM_015298561
- XM_417853
- XM_004938112
- XM_015278480
- XM_015279534
- XM_015298103

microRNA: gga-miR-1602
